Set: H3K27ac B cell hg19
Species: Homo sapiens
Database: Enrichr library ENCODE Histone Modifications 2015
Set type: genes marked by a histone modification in a cell type, from ChIP-seq
Resource: http://genome.ucsc.edu/ENCODE/downloads.html

Genes (2000):
RHOB DHTKD1 PHB2 CPSF6 TMEM106A INAVA DCTN3 BTF3L4 ZXDC ILF3 LMNB2 EXOC7 GSK3A SMDT1 PPP2R5D KDF1 TMEM94 DCAF6 SLC16A5 SKA1 PDCD2L XAB2 C8orf82 SUPT6H DELE1
BORCS8-MEF2B DDX50 OXLD1 RPS6KA6 SERAC1 ATP8B2 BBS1 AIFM1 MS4A7 POLA2 FYB1 PCYOX1L LOC642846 RPIA RBBP9 SLC38A10 LOC100294362 STARD4 FAM50B SPATA24 STAG3L4 RRN3 ZNF471 LOC100507466 STIL
PKD2L2 PLBD1 TRAPPC2B PLK4 UBN2 LOC391322 CTSO LOC100240735 CCDC34 LOC100506023 KTI12 FOXRED2 SELENOK PEX7 C1orf162 DDX41 CHRNA5 LOC550643 ZNF75A SCAF1 PINX1 CYCS TMED5 ZNF785 RSU1
LSM14B TMEM204 XRCC4 ANKLE1 GLMN NDUFA12 ANXA5 BUD23 LOC648987 C1orf53 RSL1D1 CWC15 JPT1 ARMC7 LOC154761 ALKBH3 ZNF546 GLMP GTPBP4 ID1 OASL RPUSD2 CYSTM1 LOC100505715 DEPDC5
BRWD3 MON2 IGFBP4 FKTN RABEPK P3H1 LINC00954 HMMR EPS15L1 CCDC15 TSPYL2 OAT PTPDC1 C19orf47 MNDA NCAPH POFUT2 EMG1 AP1AR TMEM91 KBTBD7 NUBPL R3HCC1 KNL1 IFT52
RIC8A GGCT MRPL33 MCUR1 SLC22A15 MEAK7 VWA5A UNC13D C2CD4D TIPARP RAB11FIP2 MIR4797 IDE SNORA56 MCRS1 TP53BP2 ABCF2 FAM86C1P SMYD3 ZFYVE19 EPB41L5 BTN3A2 RRP7BP NPC1 KLHDC4
GBGT1 HAVCR2 TMEM185B TSEN15 PWP1 CYB561 RPAP2 MARCKSL1 POLR3A PGD AHCTF1 SCAMP1 STK11IP LOC100129858 NUDT18 DISC1 DYNLT2B BORCS7-ASMT MICU3 DFFB CLPTM1L PDK4 BIN1 LSP1 HAR1B
PRKRIP1 CCDC171 TMEM258 ZNF286A LOC100131347 LOC728190 BBOF1 CD320 NSUN6 SPTSSA PUSL1 ITPA PYCR2 ARHGAP21 ESPL1 PCSK4 GATB GNPTG TTC38 B9D1 NDUFS7 BRIP1 KRT18 ZNF79 PSME3
JMJD4 POLR1H ALKBH6 PLEKHM3 SETDB1 CCDC13 AP3S1 WDR17 MIPEP RAB11FIP5 CEP104 TRAP1 BRPF3 ZNF677 ZNF589 MIR9-1 DTD2 DCUN1D5 DYNLRB2 HDAC1 GRAMD1C MRM3 SPEF1 FGF9 RAD9B
TARS2 POLR2J4 C20orf96 RABL2B LOC100507246 TMEM25 TOP6BL CALCRL ZNF578 ALG14 TRIM45 ZSCAN25 MIS12 LYSMD4 HYOU1 CEP112 ZNF614 ATF2 ZNF692 CDK11A MRPL22 LMAN2L MTERF1 DHX57 DNAJC28
MTERF4 SCLY MTCP1 RNGTT ATG12 NCK1 BCL2L2 TMEM117 WASHC2A CHD6 TUFT1 RND1 STRIP1 RING1 CPSF2 FAM156A LYRM4 SLC68A1 MZT1 LOC100507632 ZNF134 RARS2 TNFRSF4 CCDC78 ANKRD31
NDUFS5 ZNF470 NOL11 ZNF229 MIR3649 DHODH GGCX BRCA2 IL18RAP PYGO2 OCRL TTLL7 DNAL4 TMTC2 SLC71A3P FBXO33 MLKL RUVBL1 SZT2 B9D2 TASP1 SMIM13 RAB3D CYTH2 IL15
LINC00173 ZKSCAN3 RSAD1 CLMN ACAD8 LOC728558 COA3 CMC4 KRT10-AS1 NPHP1 RFC3 TEFM PPP1R12B MIR4741 MRPL9 RACGAP1 SMAD7 SECISBP2L DNAJC27 ZNF517 KBTBD6 DAZAP2 CDIN1 WDR93 NME1
PPARA SLC12A9 TMEM208 COQ9 MRPL45P2 MIR3655 MRPL10 SPTY2D1 PAK1 DNAJC18 FAM76A ARHGDIA ZNF547 ARMC10 TTLL9 FAM3A PDHA1 SMIM19 COLGALT1 DNPEP SLC25A44 CACYBP BLTP3B NDUFV3 CFAP119
ZNF420 CES2 ABCD3 BCKDHA POLR3GL GATD1 DYNLT3 STK38L VDR DORIP1 LOC100507589 COL4A3 KLHDC10 APOM LRRC61 MIR658 ARHGAP17 H6PD COPS3 NBAS LOC646851 HIGD2B LARP1B LPCAT3 ZNF93
RAD17 ZNF583 MRPL21 KIF3A URB2 SRP14 KIAA1586 SMIM11 KCTD10 EFCAB7 COMMD9 GIMAP7 ZFP2 UBXN8 NUCB2 ACAT1 BACE2 FBXL12 TMEM250 ZNF621 ATP5F1C DKC1 GPAA1 DNAJC13 LIMS1
MCF2L BNIPL SRXN1 KCTD13 VWA3B UBB TCEAL3 GPALPP1 SP2 LRRCC1 SLC2A12 NOL6 THADA LOC100505687 RAB18 ZMAT2 SREK1IP1 ZBTB20 TRNAU1AP RRP15 TRMT6 STPG2 PPP2R3C CD46 ZNF83
ZNF132 ZNF438 SCP2 RETSAT FBXO47 GCN1 GPATCH2 LRIG2 TTL LSR SPRING1 CAGE1 TMSB15B THYN1 NRP2 ZFAND2B ZNF334 MTERF2 LOC100129250 MRM1 ERCC6L2-AS1 RPA1 CDK7 QNG1 MACROD1
C9orf40 TP53BP1 STARD3 LOC152225 VPS53 NOL12 LIPT2 VPS26C TNFAIP1 OLMALINC CNN3 CMAHP GLI1 ZCCHC17 SLC39A14 ZBED8 DEMA1 LBX2 ST7-OT4 MFSD6 PLIN2 SSRP1 STIP1 PANK3 EPHA4
SNORD22 CASS4 FCHO2 NOP53 TBC1D14 ZNF608 PRIM2 ZNF230 PIDD1 KIF22 FPGT ARL10 CENPO NTPCR IL4I1 HAUS6 UQCC6 PEX6 MCCC2 MRPS12 NDUFB2 NAT9 LOC100652846 SNX19 SEC22C
TGIF1 AHR LIAT1 RBM19 ZNF502 UTP14A NTAN1 HARS2 WDR19 MMS22L ZNF250 ANKRD34A FEN1 GCHFR LOC100128822 ZNF576 PARP10 PPP1R42 TWNK ZFYVE9 POP7 CDKL5 SLC35B4 WDR12 POLR2I
PBX3 SNORA50C TBL2 MYH7B AIMP2 ATP1A1-AS1 FBXL20 GPR33 UVSSA FAM149B1 PHOSPHO2-KLHL23 TMEM106B NDUFA3 CHCHD2 NUP107 IFI27L2 KDM4D ENY2 FBXO32 KEAP1 ABI2 SGO2 EFCAB6 RNF32 OSBPL2
HSD17B14 PRDX5 GIMAP1 ZNF696 RBMS2 STK36 RRS1 CTNNA1 EDC3 SYF2 POLA1 TCAF2 GEMIN4 FN3KRP YIPF1 NAPEPLD ZC3HC1 TOMM6 DSCC1 HSD17B10 HMGXB3 ARFGAP2 GAPVD1 SPATC1 FLACC1
LSM4 NAA60 GPER1 CUL9 AASS TDP1 RNF32-DT LATS2 AP5Z1 EIF3H TAF15 GTF2H3 TMEM183BP MCM3 SGO1 YJU2 REV1 CPNE8 RHEBL1 CENPH BABAM1 PLS1 LRIF1 MZT2A MYL9
PCNA-AS1 ZDHHC8 AIMP1 AKAP7 DGKH RAB35 ARL2-SNX15 LOC100507250 ZNF16 LIME1 GPA33 ZNF777 ARHGAP5 LOC284023 ZNF18 MTHFD2L DPP9 METTL4 ZNF84 RPS2P32 BPGM NVL PSMD13 NUDCD1 KLHL22
SMARCAL1 ZNF519 SF3B5 VPS13A RFK TMEM167A PIN1 NUSAP1 CEP72 LCA5 SETD1A TOMM40L RPF2 KICS2 NEU1 SERINC4 TMEM45A ZHX1-C8orf76 BLZF1 SNX27 COG1 CAMKMT IFNAR1 SRPK1 MAST2
PPP2R5B SDSL TRMT61B CNTROB HINFP FAM168A OSM TEPSIN KCTD5 NET1 TPMT LRWD1 WDR45 DEAF1 ZNF440 FARSA TYW5 C17orf75 PTPN18 KCTD11 PHYHD1 MIR3667HG MINDY3 ZNF890P MRPS21
NME7 HIGD2A FHIP1B TIMMDC1 SLC8B1 APOO MELK ZNF155 BLOC1S3 LOC388906 PLK1 MRPL43 CHCHD5 CWF19L2 PDE1B HENMT1 SLC25A33 TIMM29 MTIF2 LINC00235 KREMEN2 MAK HNRNPA1L2 TMCO6 DPM1
WBP2NL MUL1 ZNF10 HELZ2 IMMP1L FANCD2 MIR555 HSPA4L C6orf89 EXPH5 PHB1 DFFA C1orf50 IPO4 NCOA7 AP2A1 SELENOM FAM86EP PAPSS1 DDX55 BCKDHB RHBDD2 BCAS3 NQO2 AQP11
BBS9 COX6A1 TUSC2 TECR USE1 CEP162 GAN ADGRF3 SCNM1 SLC17A5 ZSCAN9 NEDD4L DCAF17 HACL1 PIAS4 MTF1 MATR3 PCED1A COPG1 IFT20 KLC4 FKBP5 TMEM8B PCYOX1 DIS3L2
LOC100302401 RGPD8 ARL15 SPNS1 ANAPC7 GGH SCAP TSPAN32 SUGP2 IFIT1 RAD54B DNAI4 FBXO48 GNPDA1 KCNAB2 GBP1 IPO11 ENTR1 RIMKLB ZNF783 MRPS18A TXN2 SPATA4 CIDEB COG6
UTP25 AP2M1 POM121C TSEN2 ILKAP KMT5A TSTD1 CBX8 PDCD6IP RPS21 PGAP3 DDIT3 LOC646762 PSMD3 STING1 FAAP24 NEK2 DUSP15 C19orf44 EEF1AKMT2 ZNF528 MGC72080 RFC4 PARK7 APOL1
CEP19 CCNG1 RHOT2 SCD SNHG4 SRGAP1 RNF25 GTF2H2C_2 PRELID2 TMEM67 ZNF451 SLF1 KAT7 SLC35D2 FAM124B PDSS2 PNPLA7 LIN52 TMEM39A ERCC1 BATF2 NAPSB LOC386758 SMPD1 SPMIP4
ZNF674 DYNC2H1 TMEM18 DENND1C MIR639 KCTD6 INPP5F DNAH7 UQCC3 TMEM147 ACACA LLPH FCSK VTRNA1-1 MYO9A PAK1IP1 ZNF174 TUBE1 ZBTB45 CEBPZ LOC283481 WDR3 CIAO2B MARS2 NDUFAF8
LRP6 RPUSD4 EXOSC7 TRIM2 MPHOSPH6 ABCC5 ALG10B SLC35A4 TRIAP1 SLC35F5 SHARPIN POMGNT2 IFT22 CMPK2 FZD3 NUBP1 PLXNA3 LOC645513 APEH STK25 H2AC20 TSTD2 STXBP4 AJUBA H2AC25
BLOC1S5 FARSB LNP1 SLFN12L USP51 PXDC1 ZNF586 RBM11 GIMAP5 DNAJC27-AS1 ALG6 LYRM9 MIB2 MAPKBP1 PDK1 NUP188 METTL26 SURF1 FAM229B PLA2G4A ZNF221 PRAF2 SNX20 ZNF544 DPH6
PMS2P5 COQ5 SNORA65 C16orf46 NDUFAF7 ADO ZSCAN22 HSPE1-MOB4 GTF2H2C ARCN1 H3C13 CHCHD4 IPCEF1 GDI1 SENP2 DUS4L MICU2 ABCB8 MMAB ECD MAP2K6 FAM227B CMSS1 C11ORF48 PIGK
CENPU DNAJA3 CDK11B POGLUT1 ADGRE3 ZNF8 FPGT-TNNI3K ZNF527 ARL6 UBE2O POU6F1 USP21 TRIM33 NAGLU ZDHHC1 SPEF2 CNPY4 DERA GGPS1 TAF13 UMPS TUBA1B THAP9 ZNF572 ZNF347
RANBP2 PEX11G WWTR1-AS1 DLGAP5 GUSBP1 RABGAP1 PPA1 FAN1 SHQ1 NR1H2 PIP4K2C CD6 ZNF286B CSTB CEP70 CBFA2T2 LETMD1 UBE2T POLR2L PTCD2 SMC2 ATG9A KIFAP3 LOC439994 SUGT1P1
TMTC3 MECR ASB1 RRAGA LOC92249 NAPRT TMEM177 LOC401431 MAP3K9 TIGD7 MIR1914 UBAP2 MS4A6A LOC100131089 SEC61G NQO1 MRPL11 TNFRSF14 EIF2AK4 ZNF7 PRDX3 LOC100286844 HMCES ZSWIM4 PHOSPHO2
SIVA1 MED8 CDIPT PARPBP CYRIB MRPL37 ELMOD2 ALG11 LOC100131193 ZNF180 SPIN2B PAQR8 CECR7 UBL7 LOC100507173 BBS4 SLC67A2 CCDC24 CERCAM MIF-AS1 ARL5B ZNG1E EMC1 ME2 LOC100507564
AFG3L2 MED28 MRPS9 C19orf25 ENDOV ALOX15P1 COIL BUD13 MIR4479 CD101 DHRS7B RARS1 ZNF816-ZNF321P ECH1 GEMIN8 NCAPD2 ZBTB49 PRPF31 CHST2 XPNPEP2 ELMOD3 HIBADH ING4 GOLGA1 AVEN
ATM FDX2 AGBL3 SETD7 SLIRP-OT1 MAP3K7 RELL1 C11orf21 TMEM135 LOC595101 CCL23 ZNF830 CEP290 HEATR5A ZNF582 NIPSNAP3A APOL6 ITGB3BP LOC202181 NCKAP5L CISH ASPSCR1 ZDHHC12 SEC24A SKP2
EIF5A2 DPP7 SLC39A8 RIC8B MED1 CEACAM21 RBMX2 TRAPPC1 MSL3B LOC100507240 CD63 DRAP1 SMIM15 TMEM9 HAMP CPSF4 CCNK TBC1D23 TOR1A PDCD1LG2 QARS LOC100268168 OLA1 TMEM35B XPR1
CTU1 MCCC1 GLYR1 PLOD1 PLCXD2 B3GALNT2 RAD52 BAG2 RFWD3 POLE2 HILPDA METTL25 TSLIG3C MRPS14 SOCS7 SDHAF4 KCNK6 GPAM LOC100128573 BLOC1S5-TXNDC5 CDON CEP41 KIN SNF8 TMEM65
CISD3 BLM CCZ1B PPP1R9A SLC39A1 LOC100505676 FGF14-IT1 PCGF1 HADHA AP1M1 LOC401588 SIRT1 WDR48 EOGT TRAPPC8 TNS2 ZNF17 CEP83 ARMC6 BORCS8 ZNF559-ZNF177 CHERP SGPL1 ABHD5 CDC42EP4
CSTPP1 RPP25L PLPP1 EIF2B1 LINC02913 ZDHHC3 TAF7 HAUS7 ADAMTS6 TMEM277P C17orf100 ZNF823 LOC387647 ANKRD26 ELP4 PMS2 H2BC18 HARS1 SNORA63 RABGAP1L CCZ1 WFDC3 GTF2H5 CCDC110 ATAD5
PRDM1 TATDN3 EMB PASK RHOBTB3 LOC100507462 VPS16 ACOX1 MRPL40 PWWP2B PEX11A MED6 SMIM26 PPDPF PFDN1 LOC728723 RAB19 QSER1 ZNF433 TTC8 H2BC14 NAT14 MLF1 BMS1P4 NEMP1
ZNF623 LOC284385 WDR18 ZNF780B CHMP6 ATP6V1E1 SMO TMEM126A MARCHF6 PILRB TOPBP1 IDH3G PCGF6 ORC3 MRTO4 LOC284080 PFDN5 MAPKAPK3 BTN2A3P FAM50A LOC100506385 LOC339803 EHHADH CROCC SNRNP40
EBI3 MIR3661 RSAD2 ISOC2 CCDC159 MPZL3 ZNF585A GLCE ADIPOR2 INIP KCTD9 DGAT1 CAPG POP1 RNF130 SNORD24 LOC400604 ACVR1 PRMT9 NXF1 LTB4R ZNF121 SMYD2 IPO13 IFT172
TROAP H2BC10 ABAT MCMBP ZNF429 CENPW RAMAC MTOR TAF2 CCNB1 ARHGAP26 LOC100499227 ZNF816 HACD3 SAMD9L ATP1B3 RNF26 ZNF615 SUGT1 UAP1 GALE WDR91 CRYL1 PREPL LEKR1
FRG1BP ATP5MC1 ZNF300 MRPL55 ITGB1BP1 ZNF513 NXT1 LSM11 ZNF630 MSRB1 ARL13B FDPS DGAT2 NCAPH2 PMPCA ATXN1 LOC100505666 RNASEH2A TMEM234 FANCE TTC19 MARVELD2 TRPC1 HS1BP3 NHEJ1
DPY19L4 SCRN2 HSPA14 ERICH6 LHFPL2 ZNF789 GFUS NDC80 TAF9B CFAP69 ACOT8 CERS5 KATNIP CA5B ZW10 INTS8 PCGF3 SMUG1 ZNG1A ARL1 EHMT1 WDR4 ZNF862 PDCD10 ABCA5
CDKL3 DHRS4 ECSIT ARID3A STAG3L3 ROCK1P1 TRIM32 CCDC163 TMED2 GFPT1 GIMAP1-GIMAP5 TUBA1A ERC1 LOC145663 SPRYD3 STMP1 RNF169 CENPBD1P MIR7-1 SIKE1 MIR4651 GPATCH4 FAM218A METTL1 METTL18
CLP1 LOC344595 C4orf33 IGHMBP2 URB1-DT SAC3D1 RNU6ATAC DHX38 NSL1 DUS1L UQCRH WDR49 CMPK1 FLJ36777 ANXA2 SKIC8 BORCS7 PRDM10 NOSIP AOAH ARIH2 ATP8B4 ZNF324B CCDC124 CNEP1R1
ACTR8 DUSP23 ROM1 UBE2S CIPC TMEM244 PITPNC1 NSDHL FBXW9 SLC30A7 CCDC121 SH2D2A EML3 BBS12 TIMM8B PRKAB2 CUL3 DESI1 ZNF77 FAM185A YIPF2 NDUFA13 LPAR2 EXOSC9 SNORA61
ZNF71 CHCHD3 LSM1 NXPE3 EXOSC4 MRTFB LOC144486 TRIM56 ARMC9 TAOK3 TBCD ANKZF1 ERAL1 BBS7 CCDC28A PAXBP1 TAF3 MTARC2 FOXN3 GDF7 TLR3 TIMM10 ADI1 PSMA8 RGS5
RNF43 TSG101 GOT1 CNNM2 PEMT HSPH1 LOC387723 MIR4518 ACCS THOC5 SGSM1 QPCTL ENO1-AS1 MAZ TEX30 SAMM50 MAF1 CCT3 SUZ12 MCM3AP SEC61A2 CNIH1 ZNF773 CEP152 WRNIP1
LOC100132352 STAU2 USP18 LOC100129961 TRAIP CIAPIN1 TIPIN TADA2A LOC100132707 DNAJC24 SLFN12 TMEM185A RWDD3 SLC22A5 ECHS1 CDCA4 INTS15 BBS2 LOC100288181 GOPC LOC100131496 PIGM LYST RNMT UBL5
VRK3 H2BC11 LOC729234 ARL2 SUPT3H STAG3L2 TRIP4 TTLL13 GOLIM4 CEP20 YIPF5 SC5D MVD GINS1 NUFIP1 CCT6B KNOP1 ANXA4 NGDN ALAD ZNF667 SSX2IP SPSB3 TMCO1 DUSP16
FMC1 C3AR1 ZNF540 AMMECR1L GTF3C5 GEMIN2 CXorf58 HTRA2 TRAPPC11 MIR3177 SLC25A46 PET100 TVP23B EXOSC2 VDAC3 SERHL2 HYKK ZWINT CACTIN SMG1 THSD1P1 RPA2 ZSWIM6 MTNAP1 FDXACB1
SPATA7 DSTYK KIAA0232 ZNF45 TMEM101 HAUS3 MOCOS ERCC6 COA7 HDAC10 SLEAR CRYBB1 TMEM256-PLSCR3 JMJD1C CSRP1 MID2 RABIF ARMC2 DEPDC1B SYCE2 ZFTRAF1 MINDY2 SLC38A9 ZFP30 GLOD4
MIER1 PPIH CYP4V2 ZNF248 ATRIP NINJ1 MED7 CD9 LINC00309 MPV17 KIAA1191 ABCB6 SNORD111B IDH3B DHX8 PGAP1 UBXN10 JOSD2 ISG15 ARRDC2 LINC00467 ZNF57 TTC22 UQCR10 RPN2
RPP40 SCARNA13 MIR4754 PDZD11 LMNTD2 ZMYM4 SOD2 CPLANE2 ZNF266 TMEM256 EXT1 ZNF605 DNTTIP1 TSR3 IMPACT CENPE BRCC3 POLR2J3 NUDT21 FAM168B RRP7A ZC3H3 HSPE1 MIR330 FBF1
BATF TMEM53 SLC39A13 NUP93 CASP8AP2 ZNF675 SLC25A14 RAB40C POC1A TNS3 CCDC18 NLRP3 CRYZ NSD2 ERBB2 TYW2 CENPF ZKSCAN7 VPS25 HMGCR KIAA1958 GATAD2A MSRB2 PSMC6 CDK2
PLD3 TMEM128 RIC3 SLC35D1 HDDC2 RPL39L SIRAL1 HADHB SOCS1 MAGOHB THAP4 CDK5RAP2 PCNP NDUFA2 LOC100302640 OR2L13 STAT3 KLHDC8B AOX2P FAM216A NRDE2 RAB3GAP2 RBMS3 MAP3K13 ZNF416
ZNF304 MAPRE3 PM20D2 H2BC8 PARS2 ALDH2 CCT6A2P EFNB1 PKN2 LRRC46 ZNF726 MYCBPAP GUSB POLR2J2 CBY1 PKIA MRPL24 ALG12 ZNF484 LARS2 DNAJC30 NPEPPS BBLN ADCK5 GATC
BMAL1 FLAD1 TIMM17A CALU POLB MCAT LINC00471 COPS6 ZNF619 SPAG4 CFAP68 ZNF772 DOLK ZNF426 GMPPA LOC283922 GOLGA2 FLJ30679 MTG2 TFIP11 URM1 TIPE1 SAYSD1 QTGAL IFT27
SYAP1 COPG2 NAGPA SENP7 GAB1 DDX19A SH3BGR ANKRD27 TCOF1 GCDH YAE1 GCLM IL1RAP POLDIP2 DGCR6L CIMAP3 FCF1 HTATIP2 TLR4 ASAH2B IK VWA8 RECQL BAG3 SNORA68
SLC19A2 PDCD6 NUDT8 ZNF774 LMBRD2 POLR1G ZNF112 TOMM7 MIR4659A SDF2 MCM10 LOC100507567 RNF20 NEK4 ZNG1C GSTT1 DNAAF11 USP53 MXD4 POLR3K PBK SNRNP200 ZNF606 GALNT2 MRNIP
CFAP210 NUDT19 NDUFA5 TONSL MIR4733 RNF123 ALG1 LOC284408 ZBTB44 LOC284798 LTBP3 BSDC1 ZNF461 ELAC2 CLYBL CETN2 DUSP6 MAGOH LSM10 EIF3I AMIGO3 MRPS35 TESK2 ZNF419 MIR4659B
TAF1C LOC401980 TYK2 BCL2L2-PABPN1 KRABD4 ATE1 GINM1 PRKACB GAB3 PLPP7 BLTP2 LOC440434 GAA MYOF TIMM44 CARF ALKBH4 PIK3R5 DDX10 STX5 MRPS27 MRPS26 LOC283683 TMEM43 LTV1
PLD6 ACSL1 SGF29 SLC25A15 SMARCA4 RPS6KA4 RELA SIRT5 POP5 TUBA1C PTPN23 RNF187 AREL1 BORA SLC37A2 SLC18B1 FBXO10 SAXO6 ZNF565 SNORA21 TAB3 CEP78 GTF3C6 PIGX CDC14A
SNX16 TIRAP MALSU1 ASCC2 ZNF585B RPS6KC1 SLC20A1 COL4A4 CAST OSBPL7 WASHC2C ERLIN1 ACY3 OSTM1 CANX EXTL3 ZNF808 CCDC43 ACP2 ZFHX2 EMC10 SNX21 GBE1 AAK1 SURF2
RAB1B BLVRB ZNF763 TUG1 ZXDB FBXO45 SPTLC1 FZR1 LOC100505658 COPE ATP5PO LARS1 CLSTN3 VMA12 TIMP1 ZNF260 ZNF501 SASS6 NANP ZNF530 MORC2-AS1 SNORD1B TMEM184B EPB41 DTYMK
COPZ1 SPATA6 C5orf63 ARL2BP AGL PGM2 GSS CDC123 PHF7 HSH2D POLL ERCC6L USP13 SLC25A37 NDUFAF1 TMEM63C LRRIQ3 MDN1 SIGLEC5 MED27 PFKFB3 LOC100129046 GTF2F1 PRKN ZNF30
PARVG NSUN7 MTHFSD GSTM4 CEP63 TBC1D19 LOC100130987 ASXL2 TMEM231 ZNF43 ZNF543 DYNC2I2 POLE4 C2orf76 AXIN2 SPRYD7 ZNF234 USF1 MOSMO BTD ARAF LCMT1 TOB2P1 PLCB2 ENTPD5
MYBBP1A CABYR UCHL5 SEC16A C11orf65 RBBP7 LOC100506190 IL1B SEPTIN7P2 MAGEE1 ZNF571 RALGPS1 SPHAR COPS7B RPS2 SLC25A5-AS1 PLA2G12A MRPL2 ATXN7L2 ZPBP PRICKLE3 CPLANE1 SLC25A6 POR NDUFA9
INO80C LOC100499489 DCDC1 UXT TMEM183A RIOK1 GMDS AKAP8 NUDT16 SEC23B VCF2 ANKRD54 SETD4 LRPPRC MIR4748 ACYP1 PLEKHM1P1 ZNF333 ZFYVE26 CDK5RAP3 VPS29 SDHD RHOT1 SNORD60 RBM42
ALDH4A1 POMZP3 MIR647 LOC728730 EDC4 SMIM8 MROCKI PGM2L1 TIMM22 LYAR SLCO4C1 ZSCAN21 UQCR11 LOC647979 CUTC IFT70B ATF6 SPA17 NIF3L1 SIRT4 PTGS1 SPINT2 VCF1 PREB GPR63
